Organism: Homo sapiens
Source: singleCellBase
Tissue: NA

Markers, PMID 31348891 (40):
- AC011526.1
- ADGRL3 (adhesion G protein-coupled receptor L3)
- ANGPTL1 (angiopoietin like 1)
- ANGPTL2 (angiopoietin like 2)
- CALD1 (caldesmon 1)
- CDH5 (cadherin 5)
- CFHR3 (complement factor H related 3)
- COL15A1 (collagen type XV alpha 1 chain)
- CP (ceruloplasmin)
- CYYR1 (cysteine and tyrosine rich 1)
- EHD2 (EH domain containing 2)
- ELANE (elastase, neutrophil expressed)
- EPIST (esophagus epithelial intergenic associated transcript)
- FAM107A (family with sequence similarity 107 member A)
- FAM110D (family with sequence similarity 110 member D)
- FKBP10 (FKBP prolyl isomerase 10)
- FOXF1 (forkhead box F1)
- HSPA12B (heat shock protein family A (Hsp70) member 12B)
- HTRA3 (HtrA serine peptidase 3)
- IGFBP7 (insulin like growth factor binding protein 7)
- IL34 (interleukin 34)
- KDR (kinase insert domain receptor)
- KRT222 (keratin 222)
- LIFR (LIF receptor subunit alpha)
- LINC01082 (long independently transcribed non-coding RNA 1082)
- MMP2 (matrix metallopeptidase 2)
- NKD2 (NKD inhibitor of Wnt signaling pathway 2)
- NKX2-3 (NK2 homeobox 3)
- NNMT (nicotinamide N-methyltransferase)
- PAMR1 (peptidase domain containing associated with muscle regeneration 1)
- PRR16 (proline rich 16)
- PTN (pleiotrophin)
- RBMS3 (RNA binding motif single stranded interacting protein 3)
- RBP5 (retinol binding protein 5)
- RSPO3 (R-spondin 3)
- SPARC (secreted protein acidic and cysteine rich)
- TDO2 (tryptophan 2,3-dioxygenase)
- TEK (TEK receptor tyrosine kinase)
- TMTC1 (transmembrane O-mannosyltransferase targeting cadherins 1)
- ZNF385D (zinc finger protein 385D)

Markers, PMID 32252818 (3):
ENG, NT5E, THY1

Cell type: Stromal cells, NA
Subtypes: Mesenchymal stem_stromal cells
Papers: Intra-and Inter-cellular Rewiring of Human Colon during Uicerative Colitis | Single-cell RNA-seq highlights heterogeneity in Human primary Wharton jelly mesenchymal stem/stromal cells cultured in vitro
